# resistance to chemicals: decreased (D-tyrosine)

Organism: Saccharomyces cerevisiae S288C
Source: Saccharomyces Genome Database phenotype annotations

Genes whose perturbation gives this phenotype (1):
- DTD1 (D-tyrosyl-tRNA(Tyr) deacylase): null, classical genetics, minimal media with L-proline PMID:10766779

Parent terms: is a resistance to chemicals: decreased
